# PMC9816522-41392 2022 1291 MOESM2 ESM.docx-1-Up-regulated Proteins

Organism: Homo sapiens
Source: Enrichr library Rummagene signatures
Set type: gene sets mined from supplementary tables of open-access papers
Resource: https://rummagene.com/

Labelled up (302):
ABCA2, ACAA2, ACADM, ACAT1, ACOT13, ACOT7, ACTA1, ACTB, ADGRG1, ADPRS, AGFG1, AK1, ALDH1B1, ALDH2, ALDH8A1, AMPH, AOAH, APOD, ARF3, ARHGAP1, ARHGAP44, ARID2, ATP12A, ATP2B3, ATP5F1C,
ATP5IF1, ATP5PF, ATP6V1G2, BANF1, BASP1, CAB39L, CACNB3, CADM3, CADPS, CAMKV, CANX, CAP1, CCDC6, CCT8, CD44, CD59, CD81, CDC42, CEND1, CFL1, CFL2, CHD6, CIBAR2, CISD1, CMPK1,
CNOT2, COX4I1, COX6B1, COX6C, CRKL, CRYAB, CSRP1, CSTB, CYB5B, CZIB, DAO, DBI, DDAH1, DDT, DDTL, DDX5, DECR1, DNAJA1, DNAJA4, DNAJC5, DNAJC6, DNAJC8, DPYS, DPYSL4, DYNC1LI2,
DYNLL1, ECI1, EEF1A1, EEF1A1P5, EEF1D, EHD3, EIF4A2, EIF5A, EIF5AL1, ENO1, ERH, ERI3, ERP29, ESD, FAHD1, FGA, FHL1, FKBP8, FN3K, FXYD6, FXYD6P3, GAP43, GLOD4, GLRX3, GLTP,
GLUD1, GLUD2, GLUL, GNG2, GOLGA2, GPHN, GPX4, GRHPR, GSPT1, GUK1, H1-3, H1-4, H2BC13, HDGFL3, HEBP1, HIBADH, HMGB1, HNRNPA3, HNRNPD, HNRNPK, HNRNPL, HNRNPR, HSPA1L, HSPA8, IARS2,
IDH2, INPP1, ITGAE, KGD4, KIAA0513, KIF5B, KRT4, KRT73, LANCL2, LAP3, LGALS1, LTA4H, LYN, MACF1, MACROD1, MANSC4, MAP1A, MAP2K2, MAP4, MAP7D1, MARCKS, MARCKSL1, MBP, MDH1, MICOS10,
MOBP, MPC2, MT-ATP8, MT-ND2, MYG1, MYL6, NAPG, NAXE, NCALD, NCAM1, NDRG4, NDUFA3, NDUFA7, NDUFB3, NDUFV2, NECAB1, NEDD8, NKTR, NKX2-8, NPC2, NPY, NRAS, NRCAM, NUTF2, OAS3,
OCIAD1, OPTN, OSBP, PAFAH1B1, PAICS, PALM2AKAP2, PCBP2, PEBP1, PFDN1, PFKP, PFN1, PGAM1, PGAM2, PGAM4, PGK1, PITPNA, PLD3, PLIN3, PLP1, PPFIA1, PPIA, PPP1CC, PPP2CA, PREPL, PRNP,
PRPSAP2, PRXL2A, PSAP, PSD3, PSEN1, RAB10, RAB3C, RAC2, RALA, RANBP1, RAP1B, RAP1BL, RAP1GDS1, RAP2A, RBBP4, RBMX, REEP2, REEP5, RPL11, RPL29, RPLP0, RPLP0P6, RPLP1, RPLP2, RPS15,
RPS20, RPS27A, RPS27L, RTN1, RTTN, RUFY3, S100A1, S100A16, S100B, SAR1A, SF3B1, SGTB, SHTN1, SKP1, SLC17A7, SLC1A2, SLC1A6, SLC25A4, SNCA, SNCB, SNCG, SNRPA1, SNX3, SOD2, ST13,
ST13P4, ST13P5, STAT1, STIM1, STMN2, STX4, SUCLA2, SUCLG1, SVIP, SYNGR1, SYNPO, SYNPR, SYP, SYT1, TAF15, TARDBP, THY1, TIMM13, TIMM22, TMEM205, TMEM275, TMSB10, TMSB4X, TOMM22, TOMM70,
TPD52L2, TPI1, TPM2, TPT1, TPT1P8, TSLIG3A, TSR2, TTN, TUBA1C, TUBAL3, TUBB1, TXNDC17, TXNRD2, UBE2N, UBE2NL, UBE2V2, UTP20, UXT, VAPA, VAPB, VDAC3, VIPR1, VPS29, YTHDC2, YWHAG,
YWHAQ, ZYX

Study: PMC9816522
